# cardiac ventricle development (GO:0003231)

Organism: Danio rerio
Source: FishEnrichr library GO Biological Process GeneRIF Predicted zscore
Set type: genes predicted for the term from their co-expression with genes already linked to it

Genes (99):
dusp6, tbx2b, zeb1b, prdm5, kitlga, kdrl, adgra2, fn1b, qkia, lama1, ccdc80, col1a1b, kat6a, eng, hoxb4a, gsk3ba, p4ha2, notch3, creb3l2, igf2bp1, tet1, rock2a, jag1b, scube3, erbb3a,
inppl1a, akt2, myo1ea, cdh5, quob, notch1b, plod1a, tet3, pdgfra, wnt5b, efemp2a, yap1, dysf, pdgfrb, frem1b, gata5, myo18ab, vclb, lrp5, pappa2, cdh2, col12a1b, pkd2, klf6a, foxc1b,
ltbp3, sptan1, krt8, ephb4a, ppp2r3a, ahr2, gli2a, meis1b, tgfb3, cemip2, mmp15b, gata4, il6st, vgll4b, kdr, lbx2, piezo1, myo1cb, tfap2c, col18a1a, sox9a, myh10, macf1a, itgb1a, fermt2,
net1, erbb3b, runx1, col12a1a, fbn3, cav1, igf2b, hspg2, foxo4, hmcn2, zbtb16a, ctsk, slit3, rhoua, heg1, wwtr1, col4a6, tgfb1a, nes, fgfr2, canx, gli2b, cdon, lamb1a
